# PPARD (peroxisome proliferator activated receptor delta)

Organism: Homo sapiens
Source: ChEA3 tissue library, retina
Content: genes co-expressed with the factor in samples of this tissue

Co-expressed genes (300):
SORBS3, ZNF628, HPS1, SH3GL1, MED15, INF2, ARHGDIA, SCAF1, RAVER1, LMF2, AKT1S1, RNPEPL1, CYB5R3, RELA, ANXA11, FAH, NACC1, BCKDK, CAPN1, RAB5C, RFX1, MVP, SYDE1, SKI, GGN,
ELOVL1, LRP10, KIF1C, SHKBP1, SLC38A12, MARVELD1, BRI3, CDC42EP1, CPTP, ZNF579, CNN2, TMEM256-PLSCR3, NTN4, SF3A2, RHBDF1, LIMK1, C11orf68, LTBR, INPPL1, MBOAT7, C1QTNF12, GNB2, RNF26, ZBTB42, RRBP1,
PML, STX4, RAB34, DAP, SLC10A3, ZYX, XKR8, TOR4A, TNFRSF1A, UNC93B1, SCAMP2, TNS3, DNASE1L1, ATG2A, SHISA4, POLR2E, ERCC2, CANT1, PARP3, MAP1S, PTPN23, TGFB1, EPN1, SURF4, CRAT,
EHD2, JOSD2, B3GNT9, TM9SF1, TSPO, SEPTIN9, CMTM7, COMT, BCAR1, RAB1B, NHSL3, BCL9L, SLC35C1, MAP3K11, SNAPC2, MAPKAPK2, NACC2, TLN1, EPHX4, CHST14, CCDC61, CBLN3, GNA11, HOMER3, RAB32,
AP2A1, RP11-565P22.6, NCOR2, TMEM214, HDAC10, CTSD, DDA1, AP2S1, CASTOR1, EMP3, TTYH3, GNAI2, NINJ1, HSPB1, CREB3L2, ANKRD52, CSF1, GIPC1, NAGS, DCTD, COPZ2, ABCC1, SZRD1, PTPA, RAB11FIP5,
MBD3, PSMB8, EMD, RAB43, DGKQ, ZNF524, SCAMP4, FURIN, CAPNS1, ZNF575, HLA-C, SPATS2L, MGAT4B, AGPAT2, FHL3, SLC12A4, MGST1, SLC35B2, UNC45A, SH3BGRL3, ETHE1, TUBGCP2, PCNX3, PRR12, VEPH1,
SLC9A1, PRKD2, CD81, PPP6R1, MSN, NEK6, ARHGAP23, DHX58, ARPC4, PIK3R2, FZD2, EHD1, NCKAP5L, SLC25A1, QSOX1, TRIP6, TAX1BP3, GIT1, SLC39A13, ABC13-48559800H2.1, GFUS, TMEM171, SETD1A, AC112497.1, PRKCSH,
ANXA5, TMCO4, ILK, RIN3, EPHX1, TRAF7, DAG1, ENTREP3, MCU, SDF4, SMPD1, MAN2B2, LRFN3, PTTG1IP, TP53I3, FBXL9P, ZNF503, MAP3K6, ARAP1, NCLN, TMEM184B, UBTD1, BAG3, TSPAN4, MTX1LP,
ZSWIM8, MAMSTR, ITGA7, TMUB1, PTPN1, TGFBR2, SLC35E4, IFI35, FOXD1, ZNF865, LRRC8E, TMEM115, ORAI3, NME4, SRM, ZBTB45, BTN3A3, CCDC102A, TRIOBP, RARG, PSMB10, GALNT10, GSTT2B, TMEM250, MMP14,
SLC67A1, FAM174C, TADA3, PGAP6, CERS2, ICAM3, RPS6KA4, HEBP1, MAP7D1, NHERF2, ADAM9, RRAS, RITA1, ACTN4, WDR1, EZR, CTDSP1, C11orf24, FLOT1, SLC16A13, SLC66A1LP, TRADD, CTF1, YIPF2, CSK,
KIAA2013, NFIC, PLEKHA2, GPAT3, ZNF837, ABL1, LTBP3, NFIX, TRIM8, MPG, ANXA2, CORO1B, KDELR2, NMI, SIX5, TICAM1, VAMP3, MVB12A, CD151, ANXA1, ZDHHC7, EFEMP2, PDGFC, LAMTOR1, SLC25A39,
CMTM8, GBA1, FAM234A, KCNJ5-AS1, POLRMTP1, SF3B4, LDLRAD2, SPATA12, MAP2K7, VCL, WWC3, MOSPD3, SHB, STING1, SUSD5, HSF1, DOK1, NPLOC4, PNPLA6, RPLP1, PARVA, ZDHHC16, RNPEP, PIGT, TKT
